# arrhythmogenic right ventricular dysplasia 10

Organism: Mus musculus
Source: Alliance of Genome Resources disease annotations
Evidence codes: IEA electronic annotation; TAS traceable author statement

An arrhythmogenic right ventricular dysplasia that has material basis in heterozygous mutation in the desmoglein-2 gene (DSG2) on chromosome 18q12.

Associated genes (1):
- Dsg2 (desmoglein 2): implicated, TAS (Dsg2<tm1d(EUCOMM)Wtsi>) PMID:27170944 | implicated via orthology, IEA based on DSG2 (Hsa)

Identifier: DOID:0110081
Synonyms: arrhythmogenic right ventricular cardiomyopathy 10; arrhythmogenic right ventricular cardiomyopathy, type 10; ARVC10; ARVD10; familial arrhythmogenic right ventricular dysplasia 10
Parent terms: is a arrhythmogenic right ventricular cardiomyopathy; is a autosomal dominant disease
